# Familial hyperaldosteronism type III ORPHA:251274

Organism: Homo sapiens
Source: Enrichr library Orphanet Augmented 2021
Set type: genes associated with a disease
Resource: http://www.orphadata.org/

Genes (101):
HNRNPA1P54, DACT3, TOGARAM2, MROH7, KPNA5, CFAP69, PDE6A, SAG, CFAP54, ZNF26, ADAMTSL3, ADAM32, TMEM45A, BLOC1S6, SLC35E3, AL023806, FAM241A, HIF3A, CCDC30, SSTR2, XKR4, HTN1, FAM221A, ACOT11, AGO3,
CFAP221, NPFFR1, NOPCHAP1, KCNJ6, MGAT4C, RASGRP3, CA5A, MSR1, CYSLTR1, CD163, MYH7B, APOL4, SDCCAG8, ZC3H6, AC073065, INTU, CLN5, TMEM212, MCF2L2, ZNF471, POU5F2, WTIP, FRK, KIAA1328, CCDC122,
SPATA6L, LINC02898, ATP9B, KCNJ5, KCNB1, REXO1L1P, RASGEF1B, ZC3H11D, TCF23, ZNF383, TRMT9B, ASPA, ZDHHC15, GALR1, SULT1C2, NPAP1, ABCC9, PCDHA4, RPAP2, NOS1, PPP5D1P, CFAP97D1, OTOA, TMEM78, FAM228B,
WDPCP, HTRA4, ABCA9, OPHN1, C4orf36, GYG2P1, KCNMB1, DIPK2B, OLA1P3, ZNF713, ASTN2, GNRHR2, GPR82, SLC9A4, ATP6V0D2, PATE4, SLC14A2, CORIN, MYLK3, LRRC74B, MAS1, BAZ2B, YWHAQP5, SMAD2, ASB3,
MIPOL1
